RBBP5
Homo sapiens, miEAA, TransmiR Transcription factors precursor

microRNAs (380):
hsa-mir-10394, hsa-mir-10396a, hsa-mir-10397, hsa-mir-10399, hsa-mir-103a-1, hsa-mir-103a-2, hsa-mir-106b, hsa-mir-1180, hsa-mir-1181, hsa-mir-1184-1, hsa-mir-1200, hsa-mir-12114, hsa-mir-12119, hsa-mir-12122, hsa-mir-12127, hsa-mir-12130, hsa-mir-12133, hsa-mir-12136, hsa-mir-1226, hsa-mir-1233-1, hsa-mir-1234, hsa-mir-1236, hsa-mir-1238, hsa-mir-1248, hsa-mir-1252,
hsa-mir-1255b-2, hsa-mir-1256, hsa-mir-1267, hsa-mir-1271, hsa-mir-1278, hsa-mir-128-1, hsa-mir-1285-1, hsa-mir-1290, hsa-mir-1291, hsa-mir-1293, hsa-mir-1294, hsa-mir-1296, hsa-mir-1302-10, hsa-mir-1302-11, hsa-mir-1302-2, hsa-mir-1302-3, hsa-mir-1302-9, hsa-mir-1303, hsa-mir-1304, hsa-mir-1306, hsa-mir-130a, hsa-mir-130b, hsa-mir-1322, hsa-mir-1343, hsa-mir-140,
hsa-mir-146a, hsa-mir-153-1, hsa-mir-1539, hsa-mir-155, hsa-mir-15b, hsa-mir-16-2, hsa-mir-17, hsa-mir-1825, hsa-mir-1843, hsa-mir-186, hsa-mir-18a, hsa-mir-1909, hsa-mir-1914, hsa-mir-19a, hsa-mir-19b-1, hsa-mir-2052, hsa-mir-20a, hsa-mir-21, hsa-mir-219a-1, hsa-mir-2276, hsa-mir-2277, hsa-mir-2278, hsa-mir-23b, hsa-mir-24-1, hsa-mir-25,
hsa-mir-26a-1, hsa-mir-27b, hsa-mir-2909, hsa-mir-301a, hsa-mir-301b, hsa-mir-30c-1, hsa-mir-30e, hsa-mir-3115, hsa-mir-3121, hsa-mir-3122, hsa-mir-3128, hsa-mir-3134, hsa-mir-3135a, hsa-mir-3137, hsa-mir-3139, hsa-mir-3140, hsa-mir-3146, hsa-mir-3150a, hsa-mir-3160-1, hsa-mir-3162, hsa-mir-3163, hsa-mir-3171, hsa-mir-3177, hsa-mir-3184, hsa-mir-3192,
hsa-mir-3195, hsa-mir-3198-2, hsa-mir-32, hsa-mir-3202-1, hsa-mir-320a, hsa-mir-320b-2, hsa-mir-339, hsa-mir-3605, hsa-mir-3609, hsa-mir-361, hsa-mir-3611, hsa-mir-3614, hsa-mir-3618, hsa-mir-3648-2, hsa-mir-3650, hsa-mir-3651, hsa-mir-3652, hsa-mir-3654, hsa-mir-3655, hsa-mir-3657, hsa-mir-3658, hsa-mir-3661, hsa-mir-3662, hsa-mir-3665, hsa-mir-3677,
hsa-mir-3678, hsa-mir-3680-2, hsa-mir-3684, hsa-mir-3691, hsa-mir-3692, hsa-mir-378j, hsa-mir-3913-1, hsa-mir-3936, hsa-mir-3939, hsa-mir-3942, hsa-mir-423, hsa-mir-4259, hsa-mir-4263, hsa-mir-4281, hsa-mir-4292, hsa-mir-4295, hsa-mir-4296, hsa-mir-4306, hsa-mir-4315-2, hsa-mir-4326, hsa-mir-4422, hsa-mir-4434, hsa-mir-4442, hsa-mir-4444-1, hsa-mir-4448,
hsa-mir-4449, hsa-mir-4453, hsa-mir-4458, hsa-mir-4467, hsa-mir-4470, hsa-mir-4485, hsa-mir-4498, hsa-mir-4503, hsa-mir-4504, hsa-mir-4508, hsa-mir-4512, hsa-mir-4514, hsa-mir-4515, hsa-mir-4519, hsa-mir-4521, hsa-mir-4523, hsa-mir-4534, hsa-mir-454, hsa-mir-4632, hsa-mir-4633, hsa-mir-4638, hsa-mir-4639, hsa-mir-4642, hsa-mir-4644, hsa-mir-4647,
hsa-mir-4651, hsa-mir-4655, hsa-mir-4657, hsa-mir-4658, hsa-mir-4659a, hsa-mir-4660, hsa-mir-4666a, hsa-mir-4676, hsa-mir-4677, hsa-mir-4685, hsa-mir-4695, hsa-mir-4700, hsa-mir-4706, hsa-mir-4721, hsa-mir-4723, hsa-mir-4727, hsa-mir-4728, hsa-mir-4730, hsa-mir-4735, hsa-mir-4738, hsa-mir-4740, hsa-mir-4741, hsa-mir-4742, hsa-mir-4744, hsa-mir-4749,
hsa-mir-4750, hsa-mir-4753, hsa-mir-4754, hsa-mir-4761, hsa-mir-4762, hsa-mir-4767, hsa-mir-4771-2, hsa-mir-4777, hsa-mir-4781, hsa-mir-4782, hsa-mir-4784, hsa-mir-4786, hsa-mir-4797, hsa-mir-4799, hsa-mir-4802, hsa-mir-4804, hsa-mir-484, hsa-mir-486-1, hsa-mir-4999, hsa-mir-499a, hsa-mir-5001, hsa-mir-5006, hsa-mir-5009, hsa-mir-5090, hsa-mir-5091,
hsa-mir-5094, hsa-mir-5188, hsa-mir-5192, hsa-mir-544b, hsa-mir-548ar, hsa-mir-548aw, hsa-mir-548ax, hsa-mir-548b, hsa-mir-548c, hsa-mir-548d-1, hsa-mir-548e, hsa-mir-548l, hsa-mir-548o-2, hsa-mir-548z, hsa-mir-550a-1, hsa-mir-550a-2, hsa-mir-550a-3, hsa-mir-553, hsa-mir-555, hsa-mir-558, hsa-mir-5581, hsa-mir-5582, hsa-mir-5585, hsa-mir-5588, hsa-mir-561,
hsa-mir-562, hsa-mir-5692c-2, hsa-mir-5696, hsa-mir-5697, hsa-mir-5703, hsa-mir-5706, hsa-mir-576, hsa-mir-579, hsa-mir-580, hsa-mir-581, hsa-mir-589, hsa-mir-590, hsa-mir-591, hsa-mir-593, hsa-mir-597, hsa-mir-6070, hsa-mir-6075, hsa-mir-6079, hsa-mir-6081, hsa-mir-6084, hsa-mir-609, hsa-mir-6090, hsa-mir-611, hsa-mir-6125, hsa-mir-6132,
hsa-mir-6133, hsa-mir-617, hsa-mir-618, hsa-mir-623, hsa-mir-625, hsa-mir-626, hsa-mir-627, hsa-mir-628, hsa-mir-636, hsa-mir-640, hsa-mir-647, hsa-mir-6501, hsa-mir-6502, hsa-mir-6505, hsa-mir-6506, hsa-mir-6508, hsa-mir-6509, hsa-mir-6512, hsa-mir-6514, hsa-mir-6515, hsa-mir-663a, hsa-mir-664a, hsa-mir-671, hsa-mir-6727, hsa-mir-6729,
hsa-mir-6733, hsa-mir-6735, hsa-mir-6739, hsa-mir-6740, hsa-mir-6741, hsa-mir-6742, hsa-mir-6747, hsa-mir-6748, hsa-mir-6751, hsa-mir-6755, hsa-mir-6758, hsa-mir-6766, hsa-mir-6769a, hsa-mir-6775, hsa-mir-6778, hsa-mir-6779, hsa-mir-6780b, hsa-mir-6781, hsa-mir-6783, hsa-mir-6786, hsa-mir-6791, hsa-mir-6797, hsa-mir-6800, hsa-mir-6801, hsa-mir-6806,
hsa-mir-6810, hsa-mir-6812, hsa-mir-6816, hsa-mir-6818, hsa-mir-6820, hsa-mir-6822, hsa-mir-6824, hsa-mir-6832, hsa-mir-6834, hsa-mir-6839, hsa-mir-6840, hsa-mir-6842, hsa-mir-6844, hsa-mir-6849, hsa-mir-6850, hsa-mir-6855, hsa-mir-6857, hsa-mir-6859-1, hsa-mir-6859-3, hsa-mir-6861, hsa-mir-6862-1, hsa-mir-6862-2, hsa-mir-6864, hsa-mir-6865, hsa-mir-6866,
hsa-mir-6873, hsa-mir-6874, hsa-mir-6877, hsa-mir-6878, hsa-mir-6879, hsa-mir-6889, hsa-mir-7106, hsa-mir-7108, hsa-mir-7109, hsa-mir-7111, hsa-mir-7112, hsa-mir-744, hsa-mir-760, hsa-mir-761, hsa-mir-762, hsa-mir-765, hsa-mir-7846, hsa-mir-7851, hsa-mir-8055, hsa-mir-8075, hsa-mir-877, hsa-mir-887, hsa-mir-922, hsa-mir-92a-1, hsa-mir-93,
hsa-mir-933, hsa-mir-939, hsa-mir-940, hsa-mir-942, hsa-mir-943
